# Usher syndrome type 2C

Organism: Homo sapiens
Source: GenCC gene-disease validity submissions

Genes (2):
- ADGRV1 (adhesion G protein-coupled receptor V1): strong (autosomal recessive, Labcorp Genetics (formerly Invitae)) PMID:280396 PMID:14740321; strong (autosomal recessive, G2P) PMID:14740321 PMID:19357116; strong (autosomal recessive, PanelApp Australia) PMID:14740321 PMID:22147658
- PDZD7 (PDZ domain containing 7): limited (unknown, Labcorp Genetics (formerly Invitae)) PMID:20440071

Identifier: MONDO:0011558
